# GALNT15

Organism: Homo sapiens
Source: miEAA, NPInter mature

microRNAs (3):
- hsa-miR-4458
- hsa-miR-4500
- hsa-miR-98-5p
